hypoxemia
Mus musculus, Mouse Genome Informatics, Mammalian Phenotype annotations of single-gene genotypes

subnormal arterial oxygen tension; deficient oxygenation of arterial blood

Identifier: MP:0012549
Synonyms: decreased blood partial O2 level; hypoxaemia
Parent terms: is a abnormal oxygen level; is a abnormal blood gas level

Genes whose perturbation gives this phenotype (1):
- Muc5b (mucin 5, subtype B, tracheobronchial): Muc5b<tm1.2Evns>/Muc5b<tm1.2Evns> PMID:24317696
